GO term: positive regulation of cell motility
Species: Macaca mulatta
Database: Gene Ontology annotations
Description: Any process that activates or increases the frequency, rate or extent of cell motility.
Identifier: GO:2000147
Synonyms: positive regulation of cell locomotion; positive regulation of movement of a cell
Parent terms: is a positive regulation of locomotion; is a positive regulation of cellular process; is a regulation of cell motility
Regulates: positively regulates cell motility
Child terms with annotated genes: positive regulation of cell migration (406); positive regulation of cilium-dependent cell motility (10)
Aspect: biological process
Further genes annotated only to more specific terms: 410
Evidence codes: IBA biological aspect of ancestor; IEA electronic annotation

Genes annotated directly (2):
- C1QTNF8 (C1q and TNF related 8): involved in, IBA
- PHPT1 (phosphohistidine phosphatase 1): involved in, IBA; IEA

Genes annotated directly: involved in, IEA (10):
- AKT2 (AKT serine/threonine kinase 2)
- CAVIN1 (caveolae associated protein 1)
- CCDC25 (coiled-coil domain containing 25)
- CCL19 (C-C motif chemokine ligand 19)
- CCL21 (C-C motif chemokine ligand 21)
- CFAP20 (cilia and flagella associated protein 20)
- CSF1R (colony stimulating factor 1 receptor)
- DUOX1 (dual oxidase 1)
- DUOXA2 (dual oxidase maturation factor 2)
- TRIM32 (tripartite motif containing 32)
